nucleotide-excision repair (GO:0006289)
Caenorhabditis elegans, WormEnrichr library Coexpression Predicted GO Biological Process 2018

Set type: genes predicted for the term from their co-expression with genes already linked to it

Genes (98):
glp-1 wee-1.3 tdpt-1 top-3A puf-8 drp-1 nmy-2 pold-1 exo-3 icp-1 cep-1 polq-1 hop-1 zwl-1 fem-3 ari-1.4 met-2 hsr-9 mcm-10 sun-1 plk-1 aap-1 cec-10 nasp-2 hcp-4
zipt-7.1 isw-1 cas-2 ima-1 chl-1 cye-1 daf-18 gon-4 nos-1 orc-1 cpb-3 pole-1 pgap-1 clk-2 rtel-1 gld-3 hira-1 hrde-1 sin-3 him-17 smgl-2 K12D12.5 npp-6 him-1 such-1
athp-2 usip-1 asfl-1 klp-19 apc-1 C17G10.1 npp-10 mes-4 rga-3 msh-2 scc-1 him-6 npp-14 wrn-1 ints-2 ani-1 htp-3 xpf-1 msh-6 ztf-8 smc-4 F52C6.3 dna-2 gla-3 lex-1
inx-22 npp-15 hpr-17 zyg-9 sep-1 tbc-2 mut-7 rcor-1 rnp-8 spd-5 mre-11 snpc-1.2 eri-1 dscc-1 msh-5 tim-1 cku-70 npp-21 rod-1 ima-2 hcp-1 rad-51 exo-1
